# diencephalon morphogenesis

Organism: Rattus norvegicus
Source: Gene Ontology annotations
Aspect: biological process
Evidence codes: IEA electronic annotation; ISO sequence orthology

The process in which the anatomical structures of the diencephalon are generated and organized. The diencephalon is the paired caudal parts of the prosencephalon from which the thalamus, hypothalamus, epithalamus and subthalamus are derived; these regions regulate autonomic, visceral and endocrine function, and process information directed to the cerebral cortex.

Genes annotated directly (3):
- Otx1 (orthodenticle homeobox 1): acts upstream of or within, ISO | involved in, IEA
- Otx2 (orthodenticle homeobox 2): acts upstream of or within, ISO
- Sox2 (SRY-box transcription factor 2): acts upstream of or within, ISO

Further genes annotated to more specific terms (3):
- Duox2 (dual oxidase 2)
- Prop1 (PROP paired-like homeobox 1)
- Wnt5a (Wnt family member 5A)

Identifier: GO:0048852
Parent terms: is a anatomical structure morphogenesis; part of diencephalon development; part of forebrain morphogenesis
Child terms with annotated genes: hypophysis morphogenesis (3)
